Organism: Caenorhabditis elegans
Source: WormBase anatomy annotations

Genes expressed here (67):
- acc-2 (Acetylcholine-gated chloride channel subunit acc-2): WBPaper00049020; WBPaper00060815
- ace-3 (Carboxylic ester hydrolase): WBPaper00049020
- ace-4 (Carboxylic ester hydrolase): WBPaper00049020
- ahr-1 (Aryl hydrocarbon receptor protein 1): WBPaper00013450 | enriched, WBPaper00061340
- alr-1 (Homeobox ARX homolog alr-1): WBPaper00060123 | enriched, WBPaper00061340
- arcp-1 (ANK_REP_REGION domain-containing protein): WBPaper00058877 | enriched, WBPaper00061340
- arrd-4 (Arrestin C-terminal-like domain-containing protein): WBPaper00060815; WBPaper00024994
- cam-1 (Tyrosine-protein kinase receptor cam-1): WBPaper00003851
- cho-1 (High-affinity choline transporter 1): WBPaper00049020; WBPaper00060815
- clc-6 (Clc-like protein): WBPaper00024994
- ddn-1 (Protein containing ALS2cr12 (ALS2CR12) signature): uncertain, WBPaper00053550
- dkf-2 (Serine/threonine-protein kinase dkf-2): WBPaper00035080
- dop-5 (G-protein coupled receptors family 1 profile domain-containing protein): WBPaper00050525
- dop-6 (G-protein coupled receptors family 1 profile domain-containing protein): WBPaper00050525; WBPaper00060815
- dyf-11 (TRAF3-interacting protein 1): WBPaper00024994
- egl-1 (Programmed cell death activator egl-1): WBPaper00057346
- egl-13 (HMG box domain-containing protein;Transcription factor egl-13): WBPaper00042395 | enriched, WBPaper00061340
- egl-2 (Potassium voltage-gated channel protein eag): WBPaper00003771 | enriched, WBPaper00061340
- eol-1 (Decapping nuclease): WBPaper00045830
- fax-1 (Nuclear hormone receptor family member fax-1): WBPaper00003941
- flp-10 (FMRF-Like Peptide): WBPaper00024197
- flp-11 (SPLDEEDFAPESPLQ-amide): WBPaper00024197
- flp-19 (WANQVRF-amide): WBPaper00024197; WBPaper00060815
- flp-21 (GLGPRPLRF-amide): WBPaper00033058; WBPaper00050713 | enriched, WBPaper00061340
- flp-8 (FMRF-Like Peptide): WBPaper00003889; WBPaper00024197; WBPaper00050713; 1 more | enriched, WBPaper00061340
- gcy-1 (Receptor-type guanylate cyclase gcy-1): WBPaper00027174
- gcy-25 (Receptor-type guanylate cyclase gcy-25): WBPaper00027174; WBPaper00060815 | enriched, WBPaper00061340
- gcy-32 (Soluble guanylate cyclase gcy-32): WBPaper00002839 | enriched, WBPaper00061340
- gcy-33 (Soluble guanylate cyclase gcy-33;guanylate cyclase): WBPaper00033008 | enriched, WBPaper00061340
- gcy-34 (Soluble guanylate cyclase gcy-34): WBPaper00024211 | enriched, WBPaper00061340
- gcy-35 (Guanylate cyclase domain-containing protein;Soluble guanylate cyclase gcy-35): WBPaper00024211; WBPaper00024217; WBPaper00046158; 1 more | enriched, WBPaper00061340
- gcy-36 (Soluble guanylate cyclase gcy-36): WBPaper00024211; WBPaper00024217; WBPaper00060815 | enriched, WBPaper00061340
- gcy-37 (Soluble guanylate cyclase gcy-37): WBPaper00024211 | enriched, WBPaper00061340
- glb-5 (Globin domain-containing protein): WBPaper00032998; WBPaper00046158 | enriched, WBPaper00061340
- gpa-8 (Guanine nucleotide-binding protein alpha-8 subunit): WBPaper00003465
- ins-3 (putative insulin-like peptide beta-type 3): WBPaper00045617
- ins-4 (putative insulin-like peptide beta-type 1): WBPaper00045617; WBPaper00058800
- ins-7 (Insulin-like peptide 7;putative insulin-like peptide beta-type 4): WBPaper00041975
- lgc-38 (Gamma-aminobutyric acid receptor subunit beta): WBPaper00050266
- lin-41 (Protein lin-41): WBPaper00061922
- malt-1 (Mucosa-associated lymphoid tissue lymphoma translocation protein 1): WBPaper00059609
- mapk-15 (Mitogen-activated protein kinase 15): WBPaper00054684 | enriched, WBPaper00061340
- mnm-2 (Zinc finger protein mnm-2): WBPaper00031067 | enriched, WBPaper00061340
- ncx-5 (Sodium/calcium exchanger membrane region domain-containing protein): WBPaper00043925 | enriched, WBPaper00061340
- nlg-1 (Carboxylesterase type B domain-containing protein;Neuroligin-1): WBPaper00055922
- nlp-3 (Neuropeptide-Like Protein): WBPaper00056096
- nphp-1 (Nephrocystin-1-like protein): WBPaper00024994 | enriched, WBPaper00061340
- nphp-4 (uncharacterized protein): WBPaper00024994; WBPaper00060177
- npr-1 (Neuropeptide receptor npr-1): WBPaper00005512; WBPaper00033058; WBPaper00042560; 1 more
- npr-19 (G-protein coupled receptors family 1 profile domain-containing protein): WBPaper00050753 | enriched, WBPaper00061340
- ocr-2 (Ion transport domain-containing protein): WBPaper00060815
- osm-6 (Intraflagellar transport protein 52 C-terminal domain-containing protein): WBPaper00055317 | enriched, WBPaper00061340
- pdfr-1 (Calcitonin receptor-like protein 1): WBPaper00041718
- pdl-1 (Phosphodiesterase delta-like protein): WBPaper00046158 | enriched, WBPaper00061340
- pef-1 (Serine/threonine-protein phosphatase with EF-hands pef-1): WBPaper00004766
- pitp-1 (DDHD domain-containing protein): WBPaper00060806
- rig-4 (Protein sidekick homolog): WBPaper00033047
- rig-6 (Contactin rig-6)
- sra-10 (Serpentine receptor class alpha-10): WBPaper00002314
- tax-2 (Cyclic nucleotide-binding domain-containing protein): WBPaper00060815
- tax-4 (Cyclic nucleotide-gated channel): WBPaper00002585 | enriched, WBPaper00061340
- tmc-1 (Transmembrane channel-like protein 1): WBPaper00041946
- top-1 (DNA topoisomerase 1): WBPaper00040927
- unc-17 (Vesicular acetylcholine transporter unc-17): WBPaper00049020
- unc-47 (Vesicular GABA transporter): WBPaper00050266
- unc-86 (Transcription factor unc-86): WBPaper00001357; WBPaper00049020; WBPaper00060123; 1 more | enriched, WBPaper00061340
- Y55D5A.1 (Mediator complex subunit 8): WBPaper00024994 | enriched, WBPaper00061340

Genes expressed here: WBPaper00053510 (4):
srg-14, sri-12, sra-11, srt-68

Genes expressed here: WBPaper00060123 (14):
- ceh-74 (Homeobox domain-containing protein)
- ceh-44 (Homeobox protein cut-like ceh-44)
- ceh-38 (Homeobox protein ceh-38;One cut domain family member)
- ceh-58 (Homeobox domain-containing protein)
- ceh-88 (Homeobox domain-containing protein)
- ceh-100 (Homeobox domain-containing protein)
- ceh-82 (Homeobox domain-containing protein)
- ceh-41 (Homeobox domain-containing protein)
- ceh-39 (Homeobox protein ceh-39)
- ceh-30 (Homeobox protein ceh-30)
- ceh-48 (One cut domain family member)
- hmbx-1 (Homeobox-containing protein 1)
- ceh-21 (Homeobox protein ceh-21)
- ceh-89 (Homeodomain-only protein)

Genes expressed here: enriched, WBPaper00061340 (274):
acox-1.5 aex-2 aexr-2 AH9.6 ampd-1 aqp-12 arl-13 arl-3 arrd-28 atat-2 B0207.2 B0416.3 B0457.6 B0563.6 B0563.7 bbs-1 bbs-2 bbs-4 bbs-5 bbs-8 bbs-9 bug-1 C05E4.15 C05G5.3 C05G5.5
C06E4.2 C08G9.1 C13G3.1 C17C3.11 C26D10.6 C27A2.8 C27F2.6 C34D4.2 C35D10.12 C35E7.11 C43H6.6 C44B11.1 C47E8.11 C47E8.3 C53B7.3 cah-1 cah-2 cah-4 calf-1 casy-1 ccdc-149 ccep-290 ccpp-6 cdh-8 cdkl-1
ceh-57 ceph-41 cex-2 cfap-20 che-10 che-11 che-13 che-2 che-3 che-7 chhy-1 cla-1 clec-157 cmd-1 cng-1 cpna-5 ctbp-1 daf-19 daf-25 dmsr-7 dyf-1 dyf-13 dyf-18 dyf-3 dyf-5
dyf-6 dylt-2 E02H4.5 egl-21 egl-6 F01D5.8 F01E11.3 F09C12.2 F09C12.8 F09F9.1 F09F9.5 F10E7.9 F13E6.2 F15G9.5 F16B3.3 F18A11.5 F18E9.1 F19C6.3 F29A7.4 F39H12.3 F46C5.2 F47B10.8 F47G4.5 F48E3.9 F49H12.4
F53G12.4 F54F12.2 F55C12.4 F56C4.1 F57B9.8 F57C9.6 F58B4.2 F59B10.2 fkh-5 flp-14 flp-7 frpr-6 frpr-8 gasr-8 glb-17 glb-23 glb-9 gnrr-2 gpc-2 guk-1 H35B03.1 hlh-13 hot-2 hot-6 hpo-13
hsd-2 hsp-12.3 hsp-16.2 hsp-16.41 hsp-16.48 hsp-90 idpb-2 ift-139 ift-20 ift-74 ift-81 ifta-2 ins-1 inx-18 jbts-14 K02A2.5 K06A4.6 K07C11.10 K09G1.1 K11E4.6 kcnl-1 klp-13 klu-2 lact-1 lfi-1
lgc-46 lgc-49 lin-5 lron-3 M01H9.4 mec-1 mec-2 mfsd-6 mina-1 mks-1 mks-2 mks-3 mks-5 mks-6 mksr-1 mksr-2 mrt-2 nas-3 ncam-1 nex-4 nkb-2 nlp-40 nlp-52 nlp-57 nlp-80
nphp-2 npr-26 npr-8 nrsn-1 nrx-1 nssp-32 nssp-47 nssp-56 nssp-60 nssp-62 nssp-65 osm-1 osm-12 osm-5 otpl-1 pcdr-1 pcrg-1 pde-1 pgal-1 pghm-1 pkc-2 ptb-1 ptl-1 ptp-8 ptrg-1
R01H2.8 R04E5.7 R05D7.3 R05G6.1 R07E5.17 R08D7.5 R09D1.13 R11D1.2 rab-28 rab-3 rdl-1 rga-6 rhgf-2 rip-1 rpi-1 sbt-1 seb-3 sel-10 ser-5 shc-2 shc-3 sng-1 sorf-2 sprr-2 sra-31
srab-14 sri-47 sri-48 stl-1 str-79 sup-1 svh-5 T02G5.3 T03F6.7 T04C12.9 T04C9.1 T06G6.3 T09B9.5 T10B10.4 T10B5.4 T26A8.3 T27A10.2 tba-9 tbb-4 tctn-1 ten-1 tiam-1 tmem-107 tmem-138 tmem-17
tmem-218 tmem-231 tpan-1 twk-30 unc-13 W05H12.1 W05H7.1 wdr-31 wdr-60 xbx-1 xbx-4 Y17D7B.10 Y41C4A.17 Y47D9A.3 Y50D4B.1 Y72A10A.1 ZC13.2 ZC581.3 zchc-1A ZK121.2 ZK470.14 ZK616.1 ZK813.5 ZK867.2

Structure: URXR
Ring interneuron
Identifier: WBbt:0004926
Parent terms: is a head neuron; is a URX; part of dorsal ganglion
